Term: pituitary gland tumor cell
Species: Rattus norvegicus
Database: TISSUES (Jensen lab), knowledge channel; confidence from 1 to 5
Description: A benign tumor of the pituitary, the master gland that controls other glands and influences numerous body functions including growth. Although the tumor itself is not cancerous, it may affect pituitary function, and therefore may need to be removed.
Identifier: BTO:0001076
Aspect: BrendaTissueOBO

Genes annotated directly: confidence 4, UniProtKB-RC (4):
- Cntnap1 (contactin associated protein 1)
- Pttg1 (PTTG1 regulator of sister chromatid separation, securin)
- Rwdd3 (RWD domain containing 3)
- Zfp148 (zinc finger protein 148)
